Set: TCF3_myocyte_mm9_1
Species: Mus musculus (genes given as human orthologs)
Database: Harmonizome dataset ENCODE Transcription Factor Binding Site Profiles
Set type: transcription factor binding site profile
Association: gene-transcription factor binding site profile associations by binding of transcription factor near transcription start site of gene in cell line
Measurement: transcription factor DNA-binding by ChIP-seq

Genes (1767):
MYOM3, PINK1, TLE4, LRRC8B, BAG1, SPATA32, JPH1, LRRC30, C19orf25, SRM, PHLDA1, RALGPS2, YPEL3, TUBA1B, MIR671, STARD13, FAM185A, METTL22, ZCCHC14, OSBPL8, ATP5F1A, PER1, EML1, MIR190A, SEZ6,
BOLA3, H4C14, STK11, NDUFAF3, CSNK1A1, CNN2, ARID2, AHI1, RAB22A, TSLIG3A, ACADL, AGO2, ZNF622, YRDC, PHF7, VWA1, TSPAN12, VAMP3, MEGF10, TMEM40, NPEPPS, PPP1R12A, VGLL3, NCBP2, ILKAP,
GSPT1, RPRD2, TPH2, TOR3A, MRPL23, EPOR, ADAMTSL2, JAK1, SLC35G1, BCAT2, EPC2, PPP1R18, HTR2B, DHX32, SPG11, PPP1R14B, UCHL5, SLC25A33, FBXW7, ADNP, ABHD1, ACBD4, TUBA4A, UNC45B, RCAN1,
DCAF8, HMGCR, THBS1, COPS6, ASPSCR1, ID1, RNF185, ATP5F1B, CSRNP1, TBC1D8, SEMA4D, TMEM268, NAA50, DOCK8, GPR20, RCOR2, CLEC2D, HSPA4L, KDM2A, NBEAL1, RFX3, PLXNA2, GHR, KCNIP2, MKS1,
ZNF91, NFAT5, PIK3IP1, ESYT1, SP3, LAMA5, GLRA1, HSPA12A, TULP4, UBE2R2, YWHAB, LMO4, GPC1, ENO3, H6PD, UTP14C, INHA, NAMPT, TXNDC15, GNB5, RARA, ELP1, HACD1, GARS1, NUTF2,
PLXNA1, PHF20L1, RUFY1, ZMIZ2, C1GALT1, PLEKHA7, ZFP36L1, HMOX1, TFEB, SPART, HNRNPL, ZNF800, PIGP, WDR43, UGP2, NNT, SUSD6, HDGFL2, BCAS3, NUS1, RAPH1, VCPIP1, HILPDA, ACAT1, MERTK,
ATG3, CHKA, DUSP5, GTPBP1, PURA, ZBTB14, VPS37A, ACTA1, ANKIB1, GALNT11, KCNH2, SCAF11, PRKAR1A, CDK13, LSM14A, TRPM4, PHKB, ACBD3, FEM1C, RGS2, DGKZ, LRIG2, SNAI2, TIAM1, SCN5A,
SPRY2, SETD5, CCDC141, ZNF395, MYPN, ONECUT3, EHBP1L1, SYN1, HIVEP2, FGD6, SNORD65, AZIN1, CELSR3, KLF9, PALM2AKAP2, FAM53C, MRPL48, TTC3, RNF149, SPAG9, PRKD3, COX4I1, TRIM8, UBTF, P4HB,
FKBP2, TIMP2, IVNS1ABP, STC2, TNS2, SLC9A9, PLIN4, POPDC1, ATF1, RNU12, SLC48A1, ESCO1, SEMA3C, KCTD2, PSIP1, PDLIM4, C1orf74, SREBF2, UBE2D3, MIR34A, EPS8L2, TPPP3, SLC11A2, REEP5, TBC1D7,
CRY2, FBN1, SRSF6, SOCS1, PHF20, RNF138, EGR1, XIRP1, NCKAP1, ATP11A, UNC5B, MYLIP, ACTA2, E2F4, RND3, RAB23, SRSF5, ATL1, SMIM14, FKBP1A, CYSTM1, CNN3, RPL10A, TTC14, E2F3,
BIN3, YWHAH, ABCD3, SFR1, USP6NL, CCT4, MIR27A, EXOC5, SLC4A7, SAV1, MAP2K2, KRTAP1-3, SEMA6D, MEF2C, HID1, DENND2B, ZFP36L2, SULT2B1, COMMD2, STYX, ZMYM2, TTC27, FAM20C, COXFA4, CCNO,
MON1B, ZNF48, ANTXR2, TNNT1, ALG5, C15orf62, RASGEF1A, ZNF474, TGIF1, SLC25A4, BIRC6, TRIM37, DNMT3B, CCDC134, HINT3, CFAP58, IPMK, FERMT2, NAB2, DDAH1, GALNT6, NES, ATPAF2, AP5M1, ARID1A,
AGAP3, PLCB1, CCNL1, MS4A10, DHCR24, FOXJ3, GTF2B, CDK7, DYRK1B, KLHL31, PRPF40B, UAP1L1, CCNL2, BTBD2, ERN1, C9orf40, TAGLN2, NEXN, RALA, PC, MRPL15, ZNF827, GIGYF2, ZMYND19, SMIM13,
TPM4, UBQLN4, CABP1, CC2D1B, TRIAP1, CAMK2N2, MAPK4, CPAP, RALB, ANKRD50, MYMK, UBA3, RPS6, SBK2, IRS2, G3BP1, DAP3, LZTS2, VAMP4, PLCG1, PDLIM2, DST, DNASE1L3, GNAO1, TRIM72,
USP53, ZNF777, PEX7, RFK, USP12, LRRFIP2, RHOD, LZTR1, PRKAG3, SMAD7, DCAF5, CDCA2, NXN, TBX19, TNC, CDC34, PSPN, MTMR4, PURB, SGCB, DNAJB9, KIAA0513, SLC39A10, PMEPA1, CEP95,
MIA2, PPM1A, ARX, CCDC88A, SMIM20, ARHGAP10, SLC30A5, MAMSTR, MXRA7, PAXIP1, CDH2, PKM, TMEM109, HSD11B2, PPFIA4, TXNDC9, KRTAP1-4, SACK1H, CEP152, SLC22A23, LDHA, COPRS, PKIA, CHRND, ERO1A,
AMDHD2, ENDOD1, NFIL3, CTIF, MFSD11, ADO, COMMD7, ATG101, NR4A2, SIRT1, TMCC3, BMP8A, ANKRD17, TMEM38A, FECH, ARHGAP28, KANSL1L, TRIM32, EIF4EBP1, CAPRIN1, TAS1R1, HDAC11, RGS14, PGM2L1, USP43,
SOAT1, LRP12, MXD4, CHAC1, RNF11, ETF1, RAP2B, PLPP7, AGTRAP, OBSL1, TNFSF15, FRMD5, FCHSD2, CTNNB1, BMF, BTBD17, FXR1, NOMO1, CDKL2, CHRNB1, NKAIN1, MATK, RNF19A, KRTAP10-7, NHLRC4,
SIK1, SLC37A2, HNRNPA0, PPIL4, SRGAP3, PRKACA, SNORD43, STAC3, TWF1, DGAT1, UBC, CISD2, SYT3, DNAJB5, TTC39C, SNN, MAN1A2, GPX4, CCN4, DISP2, ZEB1, CEBPB, NACC2, SPINK4, ANXA6,
CXXC5, ATP6V1G2, ECHDC1, C11orf71, ZBTB18, TTC9, ATXN1, MIR762, KIF13A, UBE2F, PHOSPHO1, ZNF839, KLF10, PTPA, GCN1, YY1, PPP3CA, ASB10, ARF4, SLC9A2, MAGI3, NDUFA10, DORIP1, COLGALT1, VMA21,
SS18, ARL15, GPRC5C, CHRNG, TYSND1, NOTCH2, SH3BGRL3, TAF4, HOMER1, CECR2, ZBTB49, PPIA, AHR, KRTAP4-7, OSBP, LAMTOR2, FADS3, FKBP4, SSBP3, CNTROB, TANC1, GORASP2, ATRN, PBX3, ITGA6,
TRIM16, NUDT4, C17orf58, MARCHF8, CLIC4, NUDT8, TLE3, WWTR1, PICK1, NSG2, CD276, TSC22D4, XKR7, ERBB3, GATC, RNF111, KHDC4, DNMT3A, SLC17A4, CTXN3, EVI2A, JUNB, BBLN, NR1D1, MTMR1,
BCAP29, FOXRED2, LEFTY1, PALM, NREP, ASXL1, TPMT, TUSC1, SLC25A24, FNDC5, ADCY8, BOK, ANKRD2, LARGE1, CCAR1, TP53INP2, CRYZL1, OGFOD3, RNF187, RIPOR1, PCBP1, ARSJ, ZBTB12, SGMS1, LPAR1,
ARL4A, TMEM131L, F2, YPEL5, CDC42BPG, OTUD1, CHRNA1, HTRA2, DENND1B, ZNF318, VEZT, MAP4K5, MGAT3, EDEM2, HS6ST1, TJAP1, NOTCH1, PET117, CD63, EGLN3, KCTD9, SYNPO2L, PDGFC, CDH15, MAP1B,
HNRNPH3, DUSP2, FBXW4, EMC8, NR2F6, DYNC1LI2, KMT2C, CUL1, KLF6, BCAR3, ASIC4, NOL3, SNAPIN, USP4, DUSP13B, NUMB, ARFRP1, COX8BP, DPCD, RHOF, MORF4L2, ARHGAP24, CDC42EP3, CYP1B1, MCL1,
SMARCAD1, PTPRK, LRRC20, SMARCD3, IL17D, JPX, MIR22, OSBPL2, HS2ST1, TENT5B, EXOSC8, PGPEP1L, FBXO21, UBE2D1, CAMK2D, ARGLU1, HARBI1, RHOJ, MAP1LC3B, SCRT1, UBQLN2, MYL11, SMOC2, MIOS, KCNK13,
PCMTD1, ERCC4, SNX5, APP, CRH, FPGS, CPQ, PDP1, CHD9, RPL3, EXT2, DEAF1, MREG, TMEM123, TET3, ZYG11B, COBLL1, RPS6KB1, CALM1, TTLL7, MYOM2, KPNB1, MGME1, MYL6B, EI24,
PPFIBP1, SRL, C16orf54, SEC61A2, MYL9, LDLRAD3, SNAI1, LAMA2, ZNF669, EIF5B, MARCHF7, SNORD49B, NEAT1, ASB5, ASAP3, YPEL2, TMEM126A, UBTD1, OXSM, KCTD11, MAP4K3, HLA-DMA, UBE2Q1, EEF1D, TNNC1,
ABHD16A, PLCL2, KREMEN2, SLC20A1, LMLN, RAB11FIP5, ARHGEF10, BRWD1, TPCN1, NBEA, GNB1, ZC3H4, ALCAM, TRUB2, AKAP9, ZYX, SLC31A2, EXOSC9, NAXD, CRADD, MRPL40, FMN1, TMEM64, RAB44, PGS1,
PIM1, COPB1, GLTP, CAPZA1, SAP30, SLC23A2, USP42, POLR2L, SRSF1, CFAP52, ROCK2, BAP1, RPL36AL, TP53INP1, BTAF1, KRTAP16-1, USP20, NUMBL, FBXO36, ZFAT, SMAD3, NWD1, HECTD3, NCK1, TEAD1,
ZNF691, DTWD1, GTF2E2, ITGAV, AUP1, SPSB2, SLC35D1, SLC17A7, ZNF397, KRIT1, BRD2, AHNAK, AGPAT3, TLE5, IQSEC1, ARHGDIG, RANBP2, TAB2, RALY, FAM3C, EGR2, SQSTM1, DUSP3, GALNT1, HSP90AB1,
FITM1, ENO1, KRTAP9-3, CACNG1, WDTC1, SMIM7, CORO6, KIAA0930, RNF126, KDM1B, ZNF761, AZI2, USP21, CDK5R1, GSDMD, POLL, SSPN, NCAM1, PRPF40A, ADSS1, LOC100129361, DCLRE1C, MGLL, PTMS, BHLHE41,
KAT14, ARFGEF1, UBE2G2, MOB2, RAPGEF3, PSD, GADD45A, ING2, TUBB4B, ADIPOR1, CALM3, FOSL2, FUT1, HNRNPU, FAM171B, TMEM79, TLE2, PIP4K2A, NHLRC3, GLIS3, PDGFB, C9orf78, TSPAN5, FOXO6, TPT1,
MSI2, ANKRD23, C10orf105, UTP23, H1-0, PRDX5, NLRC3, KRTAP4-2, TXNL1, ATP2A2, DUSP1, SAMD4A, GPD1L, ZFP3, PDE7A, DCP1B, RB1, PLA2R1, ERLN, PAFAH1B1, IL6ST, HERPUD2, ANKH, DDX5, SPRED1,
ADGRE5, BNC2, EEF2K, BMP2K, DNAAF2, BSG, RASAL2, SSBP4, CAPN1, SNX30, CCN1, MIDN, BIN1, DGKE, SH3GLB1, POLDIP3, HIBADH, ADAMTS17, APPL1, BASP1, DNAJB1, TIGD5, GATM, ATF3, DEGS1,
ZNF280D, SLC25A39, VASP, SLC35A5, VPS9D1, KLHL30, GALK1, SELENOO, UBE2B, ZNF25, SUMO3, FUNDC2, LURAP1L, AP4S1, SPTAN1, DDX50, MRPL45, CABLES1, MAP3K1, WBP4, CGRRF1, MYADM, RHNO1, SIAH2, ZNF326,
TLNRD1, PSAP, PLD1, PDLIM7, CDK17, TBL2, FGF9, SMG5, RETREG1, PTK2, POLM, TXNRD1, MACROD1, TBC1D1, SPIRE2, USP15, AAMDC, SFT2D2, CEP170B, MTFR1L, NPAS4, FBP2, POFUT1, MUM1, ACTN3,
UBE2I, KRTAP1-5, POPDC2, ANGPTL6, UGCG, CD2AP, GPBP1, MIR191, RAPGEF1, RGS11, WHRN, PIK3R1, PCBP2, CD151, RNF145, ACTR2, BCL7A, NAPEPLD, WNT9A, POU3F1, EEF1A1, MIR491, PHLDA3, FTL, TUBA1C,
RUNX1, PDE8A, AHCTF1, POLG2, SLK, SHB, PADI3, NANOS1, MALAT1, KAT6A, KRT8, MUSK, MYH3, B4GALT1, CAVIN3, DBNDD2, EVI2B, IKZF1, HMGN2, RAB33B, SMAP2, PLK3, MACF1, HEXD, CMPK2,
TONSL, DNAJB14, GTF2A1, CDK4, MGAT2, AEBP2, RIMOC1, OTOP2, FBXL3, SLC35D4, ANGPTL4, MYL12A, KLHL40, DSTYK, ANKRD16, SLC38A12, CRYAB, ASAH1, SMAD2, GALNT10, SLC35A1, TMTC4, TWSG1, LATS1, PLAGL2,
RXYLT1, PLEKHB1, KIF16B, CDR2L, SULF1, ORAI1, MYH10, PRDM9, TDRD3, ACIN1, MAST4, DTNA, PUM2, LSP1, ERI3, HDAC2, CNNM3, SCRN1, SCRIB, QRFP, KLHL22, HSPB2, RNF121, TPST2, MYO1D,
DDIT4, VARS1, FGF11, PHKA1, SEC16B, NOL7, GLIPR2, ARID5A, ATP5ME, AKAP13, AIF1L, TMEM191C, KLF13, GSN, MRGPRE, TOP6BL, DAZAP1, HSPG2, RAB40C, MTTP, SYNC, GADD45B, PBX2, EDF1, MIR425,
GABPB1, HERC3, ACTR3, MRPL34, ARMCX1, FANK1, TAC4, KLK15, RAB6A, ECPAS, RBM20, TGFB2, TBL1X, KDM3B, KHDRBS3, MAN2A2, ZNF276, LARP1B, KLHL17, CPSF6, CCSAP, PLCD3, HAPSTR1, TRAPPC3, RAD23B,
DNAJB12, PADI6, MIR339, LTB4R2, PKNOX2, COL6A2, TBL1XR1, CD109, TANC2, RAP1B, SETD2, COP1, OST4, UBTD2, BCL7C, ATG13, GFRA1, FUS, FNDC3A, C2CD5, OSBPL3, SNORD2, DNAJC14, ZFAND5, CIRBP,
AKAIN1, KLF7, EXOC3L1, MTUS1, RPS6KA2, AGAP1, SPG21, ARV1, PRR5, RRBP1, TNFRSF1B, SUSD3, L2HGDH, AK3, LGALS12, CMBL, SAMD8, XTBD1, UNKL, IRX5, ZBTB2, TNFRSF12A, HRC, SH2D4A, MTSS1,
NEIL1, SERTAD1, VDAC3, ZNF292, HTRA1, SLC44A1, AJUBA, TMEM120B, NAA16, ITSN1, GAMT, RALBP1, NHLRC2, MAPK6, PITHD1, DOP1B, FDFT1, GRB2, HS1BP3, FAM162A, TRMT10A, TCF25, KIF13B, AKNAD1, TEX2,
MLYCD, CHMP5, ARFIP1, RASGRP2, MEF2A, ATP1A1, CLIP3, KLHL41, ZFP91, KRTAP4-3, SRSF2, IPO4, MYBPH, RRAGD, B4GALT7, GET4, CCDC146, TRERF1, TRMT44, RHOBTB1, ARL6IP6, PPP3R1, PXDN, JAG2, LRP10,
ERRFI1, NUB1, KLHL8, CTBP1, SLC29A1, PYGM, RBM7, JAK2, SNX24, CHID1, UROD, AKAP10, BRD1, COX5A, CUEDC1, HES6, DHX16, PCIF1, NDFIP1, SCX, SUPT5H, ING1, VWA2, MIR206, NAPA,
MYEF2, UBP1, MIR24-2, KIZ, NUDT3, TRAPPC1, TOB1, DCAF6, CYB5R3, ANKRD44, ZNF598, STON2, PRKAG1, RO60, LGALS1, H3-3B, SRF, SHARPIN, SLC33A1, EIF4G2, ELF1, TFDP2, DNAJC7, PPP1R13B, ATF4,
ANXA5, RUNDC3A, NGLY1, NRCAM, ALG6, IER2, NUP85, KLK11, ME2, SKA3, NT5DC3, IFNGR1, CLUH, GNG5, ZNF367, CMPK1, ULK2, SYNE3, MACROH2A1, AMOTL2, DMRT2, TNNT2, RTKN, AMFR, TRIM55,
SH3BP5, ADGRL3, MBD3, CPNE5, BLNK, SEMA6A, TMEM119, RELA, TNNI2, ADGRG3, DPYSL2, CHGB, MMAA, SLC2A4, ZBTB25, MARS2, PRPF39, HSP90AA1, RAPSN, SEH1L, FAM110A, SRSF9, TM2D3, FGF21, BAALC,
KLC1, CALML4, PIEZO1, PRUNE1, N4BP3, DMPK, FNDC3B, ABHD2, CNNM4, INSIG1, GUSB, HECTD1, LRRFIP1, POLDIP2, TNRC6C, HIPK3, PTPN4, TUBB2A, REPIN1, TMEM87B, SECISBP2L, CTNNA1, ELL2, SHISA2, MAF1,
SLC12A6, AFF4, AMIGO1, SORT1, TTN, SLF2, RBM24, MYO6, SYT12, PTK7, PADI4, KRT80, DAG1, PACSIN2, RNU11, FOXN2, ZGPAT, SYNRG, ZBTB10, MMS19, FAM168B, IER5L, SLC71A1, PMPCA, LRRC73,
SFPQ, RHOU, PPP2R5B, NBEAL2, ABHD10, SLC44A4, CDV3, PVALB, ACSL3, FBXL15, POU4F1, RCC2, KMT5B, BAG3, PATJ, PDLIM3, FOXO3, RCE1, EPB41L4B, RASSF3, SHISA4, MARCKS, LYAR, RYR3, FRMD6,
ADPGK, E2F7, PPP4R2, TRIM27, PTEN, KLHL21, ATP2A1, FAM241A, ZHX2, ANKRD1, NRF1, TIGAR, HYCC1, OSBPL5, ZC3H6, TRIP12, TTC7A, CCDC9B, MTMR12, TAPT1, UBE2J1, ADNP2, MANF, MCRIP2, EXOC6,
TUBB3, OPTN, AKAP11, SANBR, FOXM1, TSC22D2, LATS2, RAB31, JSRP1, STRN3, PNRC2, FYN, METTL21A, TMEM198B, USP7, IL17C, ATG16L2, GADD45G, C14orf119, MYOD1, ASB2, ACTG1, SNORD49A, NIBAN2, CAMSAP1,
HIRA, LRATD1, VEGFA, UBR5, SEMA6B, TPRG1L, EEF2, CEP72, STXBP5, CAV3, TCF7, PI4K2B, MTCL1, PSMD3, COQ4, SPATA1, RNF7, CAND2, APBB2, ENTR1, VWC2, SNAP25, IL21R, COG6, OTOA,
DDOST, DDX11, MEIG1, RAMP1, WDR47, ZNF746, PKD1, PSMA3, N4BP1, GPR146, CBFA2T3, MTRES1, VANGL2, ACSL4, TLK1, NTN1, FRMPD1, SERTAD4, COQ9, SEMA3D, COL16A1, SEC14L2, ABI2, INKA2, ZZZ3,
ARHGAP39, ST3GAL4, TNNT3, SIAH1, KLF11, TOMM20, RRP15, ABHD8, CARHSP1, AARS2, ETV5, KCTD7, CRAT, CD82, CCNE2, PSAT1, DMP1, SGPL1, TRAM1, ZNF398, EXT1, EIF5, ITFG1, QPCT, NR2C2,
PTP4A2, FKBP3, RNF103, RPL18A, LRBA, PRUNE2, SIRAL1, HEATR5A, B3GALT4, DDR1, QKI, PXK, OLA1, STMN1, YAF2, KLF3, FARP2, CHMP4B, BTG1, SMIM5, STK25, RPL35, OSGIN2, RNF139, RIMBP3,
SOBP, MICAL1, EPHB2, P2RX5, CIAPIN1, DNAJC21, P4HA1, FOXK2, HSPB3, P3H4, KRTAP4-8, SIKE1, PLA2G15, POLR2A, STAG1, PRICKLE1, NIBAN3, TLE6, HES1, DMAC2L, SMARCC1, FKBP10, N4BP2, MMD, NABP1,
NACA, PTGIR, CDC42, VMA12, ADAMTS2, KRAS, CACNB1, ZBTB1, MYO10, MIR22HG, ACTB, ITSN2, TPM2, LRTM2, SPRY4, CACNA1S, SNX18, NADK2, GID4, TRABD, TLE1, ITPRID2, PAK2, AFDN, MTSS2,
LGR5, FAF1, R3HDML, ST7L, PDIA6, ATP5PD, G0S2, OCEL1, SPATA6, ADCY9, MAFA, THPO, MFNG, INTS1, MIR219A1, MYL12B, RYR1, BAHD1, CAPZA2, STX8, NOL9, SYNJ2, TSPAN4, TTC13, SP2,
FRA10AC1, COTL1, CDK9, PAXX, REV1, EIF4A2, DCLRE1A, PREP, PARD3, PBXIP1, RRAS2, RUFY2, ZDHHC5, ZMIZ1, PPP4R1, MAML3, RCOR3, UBA2, NCOA1, DMXL1, TSPAN33, PTPN21, PATL1, LAMP1, ODC1,
FAM171A2, NFKBIL1, HIF1A, MPC2, GPR132, PACS2, SELENOF, PKNOX1, KCNH3, SCCPDH, PANK2, MIR3960, APC, COBL, DOK7, SSBP2, PLCXD2, VSIR, CDC42EP1, DNAJC10, ERF, NOL4, ACTN1, MORC4, EPHA7,
SRSF4, DDX59, TRPC2, LIPT2, BCAR1, TRMO, SNORA68, ACSL1, ANGPTL2, RING1, PDLIM1, ANKEF1, RASA3, TMEM200A, DBNDD1, TUBD1, HDIP1, KDELR3, MEX3D, SOX11, SLC16A1, C5orf24, LRCH4, PTOV1, CTF1,
SETD1A, ZBTB42, BLOC1S1, FKBP5, ADARB1, RGMB, ERLIN1, ATP2B1, PRAG1, USO1, PRRT4, GNA13, MSL1, RPUSD4, CNIH3, ZBED4, LEMD2, WSB2, CTDSP2, XBP1, RSF1, APBB1, RPL36, MUSTN1, KRTAP9-9,
ATP6V1A, SCARNA2, PCOLCE, USP28, FN3K, CHRD, CGNL1, ANKRD11, IRF2BP2, ZNF407, GSS, UBAC1, CDC25B, PDPK1, GRSF1, NAT9, SERINC2, DES, MYSM1, LMOD1, PPARD, NR1D2, MIX23, RAB5B, MAP2K4,
SDC4, ENAH, TUBB6, RPS10, MTCL2, NUAK1, CHD3, TIPARP, SSX2IP, PEDS1, FANCE, FGFR3, PFN1, MPP4, POLI, SLC12A4, EPCIP, NEDD4L, MRPL57, CASD1, KMT2E, AIG1, RPS6KB2, CAPN2, RGCC,
PYCR1, PLCXD1, JAM2, NFE2L1, LYSMD3, MIEF1, PUS7, KPNA3, TEAD4, TRIB1, ASCL5, PELI1, PROSER1, RAF1, EMID1, ZFP1, MYOF, RORC, ENC1, MPZL1, CDH13, DNAJA2, RPS20, WTAP, RFX7,
FBH1, KIF1B, LRRC10B, LMOD2, TRMT112, E2F2, MON2, TUBB2B, NXT1, FANCM, SMIM11, MIR2861, DRC10, PIGZ, ZMYM4, KIAA0232, MAPK8
